PMC9566906-jci-132-156254-s124.xlsx-Fig1 MS Bcells-MS UP Vs HD
Homo sapiens, Enrichr library Rummagene signatures

Study: PMC9566906
Set type: gene sets mined from supplementary tables of open-access papers
Resource: https://rummagene.com/

Labelled up (73):
MKRN3, FURIN, H4C16, H4C13, EIF5A2, PDE4D, IPMK, H4C14, LINGO3, H4C9, ITGAV, CDC14C, MCM8, SLC16A14, OSTM1, LRP11, TMEM200A, RCN3, SLC2A9, MTUS1, TP53INP1, H1-10, DNAJC6, H4C6, PCDHGB4,
ARRDC3, SLC16A11, H4C11, OAF, SLFN12, H4C4, DNAJB4, TRERF1, PPDPF, LCORL, CDC14B, H4C3, SNED1, LTB4R2, ADCY1, RAI14, ELK3, RAD52, CNR1, TWF1, SLFN12L, TBXAS1, MUC20, DIXDC1, H4C15,
SPX, MTX3, H4C2, PAQR3, CEND1, H4C8, UCHL1, ADAM28, ENPP1, PERP, KISS1R, MIDN, KANSL1L, ASAP3, H4C12, F2RL1, CNOT9, SDC2, TEX9, TRUB1, H4C1, LIN7C, H4C5
